# Breast_Itoh05_45genes

Organism: Homo sapiens
Source: GeneSigDB
Tissue: Breast
Study organism: Human
Platform: affy_U133A
Source paper: PMID 15831674, Table31

Table 3. The List of Aromatase Inhibitors/Tamoxifen–Modulated Genes NOTE: Values are fold change relative to vehicle.

Genes (44):
- ABHD2 (abhydrolase domain containing 2, acylglycerol lipase)
- ADCY1 (adenylate cyclase 1)
- AR (androgen receptor)
- ARHGAP29 (Rho GTPase activating protein 29)
- ARL4A (ARF like GTPase 4A)
- BUB3 (BUB3 mitotic checkpoint protein)
- CASP3 (caspase 3)
- CCN1 (cellular communication network factor 1)
- CHST8 (carbohydrate sulfotransferase 8)
- CLIC3 (CLIC family member 3)
- CROT (carnitine O-octanoyltransferase)
- DHRS2 (dehydrogenase/reductase 2)
- DKK1 (dickkopf Wnt signaling pathway inhibitor 1)
- DMWD (DM1 locus, WD repeat containing)
- EPHA4 (EPH receptor A4)
- FN1 (fibronectin 1)
- GCHFR (GTP cyclohydrolase I feedback regulator)
- GNA12 (G protein subunit alpha 12)
- GULP1 (GULP PTB domain containing engulfment adaptor 1)
- GUSB (glucuronidase beta)
- HPS5 (HPS5 biogenesis of lysosomal organelles complex 2 subunit 2)
- ID1 (inhibitor of DNA binding 1)
- KAT6B (lysine acetyltransferase 6B)
- KDM4B (lysine demethylase 4B)
- L1CAM (L1 cell adhesion molecule)
- LAMA3 (laminin subunit alpha 3)
- MICAL2 (microtubule associated monooxygenase, calponin and LIM domain containing 2)
- NEBL (nebulette)
- NRCAM (neuronal cell adhesion molecule)
- NREP (neuronal regeneration related protein)
- NRP1 (neuropilin 1)
- NUP160 (nucleoporin 160)
- PDS5A (PDS5 cohesin associated factor A)
- PISD (phosphatidylserine decarboxylase)
- PLAAT3 (phospholipase A and acyltransferase 3)
- PPP3CA (protein phosphatase 3 catalytic subunit alpha)
- PTGES (prostaglandin E synthase)
- RAP2C (RAP2C, member of RAS oncogene family)
- RBPMS (RNA binding protein, mRNA processing factor)
- SRSF6 (serine and arginine rich splicing factor 6)
- TESK1 (testis associated actin remodelling kinase 1)
- TIMP3 (TIMP metallopeptidase inhibitor 3)
- TP53TG1 (TP53 target 1)
- TPD52 (tumor protein D52)
